# fcer1a

Organism: Homo sapiens
Source: Harmonizome dataset GeneRIF Biological Term Annotations
Set type: biological term
Association: gene-biological term associations from literature-supported statements describing functions of genes
Measurement: association by literature curation

Fc fragment of IgE, high affinity I, receptor for; alpha polypeptide. The immunoglobulin epsilon receptor (IgE receptor) is the initiator of the allergic response. When two or more high-affinity IgE receptors are brought together by allergen-bound IgE molecules, mediators such as histamine that are responsible for allergy symptoms are released. This receptor is comprised of an alpha subunit, a beta subunit, and two gamma subunits. The protein encoded by this gene represents the alpha subunit. [provided by RefSeq, Aug 2011] (NCBI Entrez Gene Database, 2205)

Genes (3):
FCER1A, MS4A2, FCER2
